Organism: Homo sapiens
Source: Harmonizome dataset GO Biological Process Annotations 2015
Set type: biological process

Genes (35):
- ABCA1 (ATP binding cassette subfamily A member 1)
- ACP2 (acid phosphatase 2, lysosomal)
- AKTIP (AKT interacting protein)
- ARSB (arylsulfatase B)
- BECN1 (beclin 1)
- CHMP5 (charged multivesicular body protein 5)
- CLN3 (CLN3 lysosomal/endosomal transmembrane protein, battenin)
- CLN8 (CLN8 transmembrane ER and ERGIC protein)
- CLVS1 (clavesin 1)
- CLVS2 (clavesin 2)
- CORO1A (coronin 1A)
- FHIP1B (FHF complex subunit HOOK interacting protein 1B)
- GAA (alpha glucosidase)
- GNPTAB (N-acetylglucosamine-1-phosphate transferase subunits alpha and beta)
- HEXB (hexosaminidase subunit beta)
- HOOK1 (hook microtubule tethering protein 1)
- HOOK2 (hook microtubule tethering protein 2)
- HOOK3 (hook microtubule tethering protein 3)
- HPS1 (HPS1 biogenesis of lysosomal organelles complex 3 subunit 1)
- HPS4 (HPS4 biogenesis of lysosomal organelles complex 3 subunit 2)
- IDUA (alpha-L-iduronidase)
- LAMTOR1 (late endosomal/lysosomal adaptor, MAPK and MTOR activator 1)
- LYST (lysosomal trafficking regulator)
- MBTPS1 (membrane bound transcription factor peptidase, site 1)
- MFSD8 (major facilitator superfamily domain containing 8)
- MYO7A (myosin VIIA)
- NAGLU (N-acetyl-alpha-glucosaminidase)
- NAGPA (N-acetylglucosamine-1-phosphodiester alpha-N-acetylglucosaminidase)
- P2RX7 (purinergic receptor P2X 7)
- RAB14 (RAB14, member RAS oncogene family)
- SRPX (sushi repeat containing protein X-linked)
- TFEB (transcription factor EB)
- TPP1 (tripeptidyl peptidase 1)
- VPS18 (VPS18 core subunit of CORVET and HOPS complexes)
- ZKSCAN3 (zinc finger with KRAB and SCAN domains 3)

Gene set: lytic vacuole organization
A process that is carried out at the cellular level which results in the assembly, arrangement of constituent parts, or disassembly of a lytic vacuole. (Gene Ontology, GO_0080171)
Link: http://amigo.geneontology.org/amigo/term/GO:0080171
